# axonal transport (GO:0098930)

Organism: Danio rerio
Source: FishEnrichr library GO Biological Process 2018
Set type: genes annotated to a Gene Ontology biological process

Genes (14):
dtnbp1a, fmr1, fxr1, fxr2, kif3a, kif5aa, mapk8ip3, mfn2, pafah1b1a, pafah1b1b, si:dkey-28e7, spast, terf2, trak2
